Organism: Mus musculus
Source: MSigDB 2026.2.Mm, GO biological process

Members (5):
Csprs Smad5 Sp100 Tmbim1 Zdhhc7

Gene list: GOBP_REGULATION_OF_FAS_SIGNALING_PATHWAY
regulation of Fas signaling pathway
Exact source: GO:1902044
